# 9-cis-retinoic acid biosynthetic process

Organism: Sus scrofa
Source: Gene Ontology annotations
Aspect: biological process
Evidence codes: IBA biological aspect of ancestor; IEA electronic annotation

The chemical reactions and pathways resulting in the formation of 9-cis-retinoic acid, a metabolically active vitamin A derivative.

Genes annotated directly (4):
- ALDH1A1 (aldehyde dehydrogenase 1 family member A1): involved in, IBA
- ALDH1A2 (aldehyde dehydrogenase 1 family member A2): involved in, IBA
- ALDH1A3 (aldehyde dehydrogenase 1 family member A3): involved in, IBA
- DHRS9 (dehydrogenase/reductase 9): involved in, IBA; IEA

Identifier: GO:0042904
Synonyms: 9-cis-retinoic acid anabolism; 9-cis-retinoic acid biosynthesis; 9-cis-retinoic acid formation; 9-cis-retinoic acid synthesis
Parent terms: is a retinoic acid biosynthetic process; is a 9-cis-retinoic acid metabolic process
